Organism: Homo sapiens
Source: GTRD 20.06 (part 7 of 11)
Method: at least one ChIP-seq meta-cluster of the factor in the promoter, -1000 to +100 bp from the transcription start site

Bound genes, continued:
LCNL1, LCOR, LCORL, LCP1, LCP2, LCT-AS1, LDAF1, LDAH, LDB1, LDB2, LDB3, LDC1P, LDHA, LDHAL6A, LDHB, LDHC, LDHD, LDLR, LDLRAD1, LDLRAD2, LDLRAD3, LDLRAD4, LDLRAD4-AS1, LDLRAP1, LEAP2,
LEF1, LEF1-AS1, LEFTY1, LEFTY2, LEKR1, LEMD1, LEMD1-AS1, LEMD1-DT, LEMD2, LENEP, LENG1, LENG8, LENG8-AS1, LENG9, LEO1, LEP, LEPR, LEPROT, LEPROTL1, LERFS, LETM1, LETM2, LETMD1, LETR1, LEUTX,
LFNG, LGALS1, LGALS12, LGALS2, LGALS3, LGALS3BP, LGALS7B, LGALS8, LGALS8-AS1, LGALS9, LGALS9B, LGALS9C, LGALSL, LGI1, LGI2, LGI3, LGI4, LGMN, LGR4, LGR4-AS1, LGR5, LGR6, LHB, LHCGR, LHFPL1,
LHFPL2, LHFPL3, LHFPL4, LHFPL5, LHFPL6, LHFPL7, LHPP, LHX1, LHX1-DT, LHX2, LHX2-AS1, LHX3, LHX4, LHX5, LHX6, LHX9, LIAS, LIAT1, LIF, LIF-AS1, LIF-AS2, LIFR, LIFR-AS1, LIG1, LIG3,
LIG4, LILRA2, LILRA4, LILRA5, LILRB3, LILRB4, LILRP2, LIM2, LIMA1, LIMCH1, LIMD1, LIMD2, LIME1, LIMK1, LIMK2, LIMS1, LIMS1-AS1, LIMS2, LIN28A, LIN28B, LIN28B-AS1, LIN37, LIN52, LIN54, LIN7B,
LIN9, LINC-ROR, LINC00028, LINC00106, LINC00112, LINC00114, LINC00163, LINC00165, LINC00189, LINC00207, LINC00222, LINC00229, LINC00237, LINC00240, LINC00278, LINC00301, LINC00302, LINC00303, LINC00304, LINC00309, LINC00316, LINC00327, LINC00345, LINC00347, LINC00351,
LINC00354, LINC00365, LINC00391, LINC00393, LINC00426, LINC00445, LINC00452, LINC00454, LINC00457, LINC00462, LINC00466, LINC00467, LINC00471, LINC00472, LINC00473, LINC00479, LINC00484, LINC00485, LINC00486, LINC00489, LINC00491, LINC00494, LINC00499, LINC00501, LINC00504,
LINC00506, LINC00513, LINC00517, LINC00523, LINC00528, LINC00536, LINC00539, LINC00540, LINC00543, LINC00547, LINC00554, LINC00574, LINC00578, LINC00589, LINC00592, LINC00601, LINC00606, LINC00607, LINC00612, LINC00615, LINC00616, LINC00618, LINC00620, LINC00629, LINC00632,
LINC00639, LINC00641, LINC00642, LINC00652, LINC00658, LINC00659, LINC00661, LINC00662, LINC00664, LINC00665, LINC00667, LINC00668, LINC00671, LINC00680, LINC00685, LINC00687, LINC00692, LINC00703, LINC00706, LINC00707, LINC00708, LINC00847, LINC00853, LINC00856, LINC00857,
LINC00863, LINC00868, LINC00877, LINC00879, LINC00880, LINC00881, LINC00885, LINC00886, LINC00898, LINC00904, LINC00908, LINC00910, LINC00917, LINC00921, LINC00926, LINC00927, LINC00933, LINC00937, LINC00939, LINC00941, LINC00942, LINC00943, LINC00945, LINC00954, LINC00957,
LINC00960, LINC00964, LINC00970, LINC00974, LINC00993, LINC01003, LINC01010, LINC01011, LINC01013, LINC01015, LINC01016, LINC01018, LINC01022, LINC01038, LINC01040, LINC01048, LINC01056, LINC01072, LINC01089, LINC01091, LINC01093, LINC01095, LINC01098, LINC01104, LINC01108,
LINC01111, LINC01115, LINC01116, LINC01117, LINC01121, LINC01124, LINC01126, LINC01132, LINC01133, LINC01134, LINC01139, LINC01140, LINC01143, LINC01144, LINC01145, LINC01149, LINC01152, LINC01153, LINC01159, LINC01168, LINC01176, LINC01179, LINC01180, LINC01192, LINC01194,
LINC01201, LINC01203, LINC01204, LINC01206, LINC01210, LINC01224, LINC01229, LINC01231, LINC01234, LINC01250, LINC01252, LINC01254, LINC01255, LINC01260, LINC01264, LINC01270, LINC01271, LINC01275, LINC01278, LINC01285, LINC01291, LINC01298, LINC01300, LINC01305, LINC01315,
LINC01322, LINC01336, LINC01342, LINC01348, LINC01350, LINC01352, LINC01353, LINC01354, LINC01356, LINC01359, LINC01361, LINC01376, LINC01391, LINC01395, LINC01396, LINC01398, LINC01409, LINC01410, LINC01411, LINC01413, LINC01416, LINC01426, LINC01431, LINC01447, LINC01450,
LINC01451, LINC01460, LINC01465, LINC01470, LINC01482, LINC01483, LINC01484, LINC01485, LINC01487, LINC01494, LINC01498, LINC01502, LINC01503, LINC01508, LINC01511, LINC01513, LINC01514, LINC01518, LINC01527, LINC01531, LINC01535, LINC01547, LINC01549, LINC01550, LINC01551,
LINC01553, LINC01555, LINC01558, LINC01559, LINC01562, LINC01563, LINC01564, LINC01565, LINC01567, LINC01569, LINC01572, LINC01574, LINC01586, LINC01587, LINC01600, LINC01605, LINC01606, LINC01607, LINC01619, LINC01623, LINC01629, LINC01635, LINC01637, LINC01639, LINC01640,
LINC01641, LINC01648, LINC01664, LINC01668, LINC01671, LINC01679, LINC01686, LINC01697, LINC01699, LINC01703, LINC01704, LINC01707, LINC01709, LINC01716, LINC01726, LINC01728, LINC01732, LINC01737, LINC01743, LINC01745, LINC01748, LINC01751, LINC01757, LINC01758, LINC01762,
LINC01770, LINC01775, LINC01778, LINC01779, LINC01780, LINC01805, LINC01808, LINC01816, LINC01818, LINC01819, LINC01821, LINC01823, LINC01827, LINC01833, LINC01837, LINC01843, LINC01844, LINC01852, LINC01858, LINC01870, LINC01876, LINC01884, LINC01895, LINC01901, LINC01902,
LINC01903, LINC01909, LINC01910, LINC01915, LINC01920, LINC01932, LINC01944, LINC01947, LINC01950, LINC01954, LINC01956, LINC01960, LINC01962, LINC01963, LINC01964, LINC01968, LINC01969, LINC01970, LINC01978, LINC01988, LINC01989, LINC01998, LINC02009, LINC02011, LINC02014,
LINC02015, LINC02017, LINC02018, LINC02022, LINC02024, LINC02026, LINC02028, LINC02029, LINC02033, LINC02043, LINC02048, LINC02052, LINC02055, LINC02056, LINC02059, LINC02067, LINC02069, LINC02074, LINC02078, LINC02090, LINC02098, LINC02112, LINC02115, LINC02120, LINC02122,
LINC02130, LINC02135, LINC02139, LINC02145, LINC02166, LINC02168, LINC02172, LINC02173, LINC02175, LINC02179, LINC02180, LINC02186, LINC02189, LINC02191, LINC02192, LINC02193, LINC02199, LINC02202, LINC02205, LINC02209, LINC02210, LINC02210-CRHR1, LINC02217, LINC02219, LINC02226,
LINC02236, LINC02245, LINC02257, LINC02265, LINC02268, LINC02271, LINC02272, LINC02280, LINC02284, LINC02285, LINC02287, LINC02288, LINC02289, LINC02303, LINC02307, LINC02314, LINC02317, LINC02321, LINC02323, LINC02345, LINC02346, LINC02348, LINC02352, LINC02356, LINC02361,
LINC02363, LINC02368, LINC02377, LINC02380, LINC02381, LINC02386, LINC02391, LINC02392, LINC02393, LINC02395, LINC02396, LINC02410, LINC02418, LINC02429, LINC02445, LINC02449, LINC02453, LINC02458, LINC02461, LINC02470, LINC02473, LINC02481, LINC02482, LINC02493, LINC02504,
LINC02509, LINC02517, LINC02518, LINC02524, LINC02525, LINC02526, LINC02532, LINC02534, LINC02535, LINC02541, LINC02547, LINC02550, LINC02572, LINC02577, LINC02582, LINC02583, LINC02590, LINC02593, LINC02609, LINC02610, LINC02611, LINC02613, LINC02614, LINC02615, LINC02617,
LINC02622, LINC02623, LINC02633, LINC02643, LINC02658, LINC02659, LINC02661, LINC02662, LINC02671, LINC02685, LINC02688, LINC02691, LINC02709, LINC02716, LINC02722, LINC02723, LINC02724, LINC02729, LINC02730, LINC02731, LINC02734, LINC02737, LINC02744, LINC02746, LINC02747,
LINC02753, LINC02755, LINC02757, LINC02762, LINC02766, LINC02774, LINC02777, LINC02783, LINC02815, LINC02818, LINC02831, LINC02843, LINC02846, LINC02851, LINC02855, LINC02863, LINC02868, LINC02869, LINC02870, LINC02872, LINC02873, LINC02875, LINC02880, LINC02882, LINC02889,
LINC02891, LINC02893, LINC02897, LINC02898, LINC02901, LINC02908, LINC02909, LINC02912, LINC02941, LINC02954, LINC02955, LINC02961, LINC02963, LINC02971, LINC02980, LINC02981, LINC02983, LINC02984, LINC02985, LINC02987, LINC02990, LINC02997, LINC03002, LINC03008, LINC03009,
LINC03011, LINC03012, LINC03013, LINC03014, LINC03015, LINC03016, LINC03017, LINC03019, LINC03021, LINC03022, LINC03025, LINC03033, LINC03034, LINC03036, LINC03041, LINC03048, LINC03051, LINC03052, LINC03053, LINC03057, LINC03062, LINC03065, LINC03066, LINC03070, LINC03099,
LINC03100, LINC03122, LINC03125, LINC03126, LINC03140, LINC03143, LINC03146, LINC03209, LINC03223, LINC03235, LINGO1, LINGO1-AS1, LINGO1-AS3, LINS1, LIPA, LIPC-AS1, LIPE, LIPG, LIPN, LIPT1, LIPT2, LIPT2-AS1, LITAF, LITAFD, LITATS1,
LIX1L, LIX1L-AS1, LKAAEAR1, LL0XNC01-250H12.3, LLGL1, LLGL2, LLPH, LLPH-DT, LMAN1, LMAN1L, LMAN2, LMBR1, LMBR1L, LMBRD1, LMBRD2, LMCD1, LMF1, LMF1-AS1, LMF2, LMLN, LMNA, LMNB1, LMNB1-DT, LMNB2, LMNTD1,
LMNTD2, LMNTD2-AS1, LMO1, LMO2, LMO4, LMO7, LMO7-AS1, LMOD1, LMTK1, LMTK2, LMTK3, LMX1A, LMX1B, LMX1B-DT, LNC-LBCS, LNC-RHL1, LNCARSR, LNCATV, LNCEGFL7OS, LNCHR1, LNCMB2, LNCOC1, LNCOG, LNCPRESS1, LNCTAM34A,
LNP1, LNPEP, LNPK, LNX1, LNX1-AS1, LNX2, LOC100128093, LOC100128362, LOC100128610, LOC100128770, LOC100128939, LOC100129078, LOC100129215, LOC100129422, LOC100129434, LOC100129456, LOC100129554, LOC100129616, LOC100130121, LOC100130137, LOC100130357, LOC100130548, LOC100130587, LOC100130612, LOC100131038,
LOC100131041, LOC100131425, LOC100131465, LOC100131496, LOC100132977, LOC100133127, LOC100133137, LOC100287014, LOC100287243, LOC100287290, LOC100287430, LOC100287808, LOC100288123, LOC100288172, LOC100288416, LOC100288484, LOC100288637, LOC100289091, LOC100289206, LOC100289230, LOC100289479, LOC100289518, LOC100418723, LOC100418768, LOC100418888,
LOC100419046, LOC100419293, LOC100419318, LOC100419503, LOC100419506, LOC100419654, LOC100419668, LOC100419685, LOC100419713, LOC100419741, LOC100419774, LOC100419859, LOC100419928, LOC100419977, LOC100420011, LOC100420066, LOC100420083, LOC100420114, LOC100420119, LOC100420214, LOC100420385, LOC100420423, LOC100420534, LOC100420765, LOC100420839,
LOC100420864, LOC100420879, LOC100420990, LOC100421141, LOC100421165, LOC100421259, LOC100421336, LOC100421402, LOC100421465, LOC100421674, LOC100421775, LOC100421787, LOC100422106, LOC100422188, LOC100422300, LOC100422398, LOC100422399, LOC100422497, LOC100422528, LOC100422640, LOC100505942, LOC100506235, LOC100506869, LOC100506929, LOC100507053,
LOC100507250, LOC100507384, LOC100533631, LOC100533679, LOC100533852, LOC100652758, LOC100887072, LOC100996437, LOC100996660, LOC100996696, LOC100996792, LOC101060000, LOC101926907, LOC101927018, LOC101927131, LOC101927143, LOC101927164, LOC101927344, LOC101927377, LOC101927495, LOC101927551, LOC101927557, LOC101927572, LOC101927608, LOC101927609,
LOC101927661, LOC101927687, LOC101927702, LOC101927708, LOC101927727, LOC101927769, LOC101927793, LOC101927822, LOC101927839, LOC101927847, LOC101927896, LOC101927908, LOC101927993, LOC101928008, LOC101928053, LOC101928087, LOC101928093, LOC101928335, LOC101928392, LOC101928401, LOC101928417, LOC101928450, LOC101928499, LOC101928525, LOC101928596,
LOC101928748, LOC101928782, LOC101928796, LOC101928819, LOC101928881, LOC101928893, LOC101928924, LOC101928965, LOC101928994, LOC101929104, LOC101929106, LOC101929130, LOC101929268, LOC101929269, LOC101929270, LOC101929372, LOC101929408, LOC101929460, LOC101929488, LOC101929494, LOC101929536, LOC101929538, LOC101929566, LOC101929609, LOC101929657,
LOC101929698, LOC101930041, LOC101930276, LOC102546299, LOC102723305, LOC102723324, LOC102723341, LOC102723566, LOC102723834, LOC102723878, LOC102723971, LOC102724087, LOC102724178, LOC102724511, LOC102724684, LOC102724768, LOC102724877, LOC105274304, LOC105369147, LOC105369167, LOC105369306, LOC105369329, LOC105369558, LOC105369728, LOC105369885,
LOC105369908, LOC105369911, LOC105370024, LOC105370047, LOC105370103, LOC105370185, LOC105370409, LOC105370455, LOC105370489, LOC105370532, LOC105370586, LOC105370670, LOC105370777, LOC105370792, LOC105370802, LOC105370921, LOC105370941, LOC105370947, LOC105370969, LOC105370993, LOC105371009, LOC105371022, LOC105371062, LOC105371083, LOC105371200,
LOC105371240, LOC105371335, LOC105371401, LOC105371430, LOC105371559, LOC105371597, LOC105371712, LOC105371762, LOC105371773, LOC105371824, LOC105371899, LOC105371956, LOC105371993, LOC105372066, LOC105372068, LOC105372107, LOC105372146, LOC105372155, LOC105372165, LOC105372187, LOC105372253, LOC105372295, LOC105372316, LOC105372424, LOC105372430,
LOC105372435, LOC105372441, LOC105372480, LOC105372558, LOC105372705, LOC105372710, LOC105372725, LOC105372753, LOC105372969, LOC105372988, LOC105372990, LOC105373346, LOC105373352, LOC105373411, LOC105373418, LOC105373440, LOC105373496, LOC105373525, LOC105373888, LOC105373953, LOC105373974, LOC105374308, LOC105374328, LOC105374645, LOC105374655,
LOC105374780, LOC105374796, LOC105374943, LOC105374971, LOC105375115, LOC105375614, LOC105375623, LOC105375743, LOC105375826, LOC105376060, LOC105376292, LOC105376713, LOC105376944, LOC105377134, LOC105377155, LOC105377203, LOC105377261, LOC105377329, LOC105377366, LOC105377603, LOC105377672, LOC105377858, LOC105378242, LOC105378305, LOC105378482,
LOC105378933, LOC105379109, LOC105379178, LOC105379327, LOC105379342, LOC105379350, LOC107984195, LOC107984399, LOC107984574, LOC107984807, LOC107984827, LOC107984851, LOC107984918, LOC107984948, LOC107985020, LOC107985532, LOC107985535, LOC107985579, LOC107985876, LOC107986277, LOC107986400, LOC107986494, LOC107986837, LOC107987142, LOC107987282,
LOC110467521, LOC110467522, LOC110467523, LOC112267969, LOC112267992, LOC112268136, LOC112268198, LOC112268270, LOC112268431, LOC115308161, LOC122455340, LOC122526780, LOC124900181, LOC124900187, LOC124900188, LOC124900192, LOC124900193, LOC124900196, LOC124900202, LOC124900217, LOC124900243, LOC124900245, LOC124900261, LOC124900268, LOC124900270,
LOC124900275, LOC124900291, LOC124900295, LOC124900306, LOC124900311, LOC124900316, LOC124900324, LOC124900326, LOC124900334, LOC124900339, LOC124900344, LOC124900350, LOC124900354, LOC124900361, LOC124900372, LOC124900375, LOC124900396, LOC124900398, LOC124900399, LOC124900406, LOC124900410, LOC124900411, LOC124900414, LOC124900419, LOC124900422,
LOC124900424, LOC124900428, LOC124900430, LOC124900431, LOC124900436, LOC124900438, LOC124900439, LOC124900453, LOC124900457, LOC124900462, LOC124900471, LOC124900492, LOC124900494, LOC124900504, LOC124900521, LOC124900528, LOC124900536, LOC124900538, LOC124900559, LOC124900560, LOC124900577, LOC124900637, LOC124901355, LOC124901405, LOC124901449,
LOC124901524, LOC124901525, LOC124901526, LOC124901582, LOC124901619, LOC124901990, LOC124902013, LOC124902062, LOC124902076, LOC124902081, LOC124902096, LOC124902108, LOC124902280, LOC124902324, LOC124902453, LOC124902477, LOC124902567, LOC124902568, LOC124902571, LOC124902572, LOC124902596, LOC124902623, LOC124902629, LOC124902694, LOC124902723,
LOC124902769, LOC124902824, LOC124902828, LOC124902847, LOC124902940, LOC124903031, LOC124903037, LOC124903074, LOC124903398, LOC124903418, LOC124903420, LOC124903523, LOC124903567, LOC124903587, LOC124903629, LOC124903667, LOC124903670, LOC124903750, LOC124903784, LOC124903852, LOC124903931, LOC124903956, LOC124904039, LOC124904048, LOC124904072,
LOC124904137, LOC124904154, LOC124904242, LOC124904411, LOC124904434, LOC124904498, LOC124904522, LOC124904535, LOC124904544, LOC124904546, LOC124904553, LOC124904642, LOC124904668, LOC124904686, LOC124904687, LOC124904695, LOC124904701, LOC124904710, LOC124904778, LOC124904795, LOC124904809, LOC124904863, LOC124904880, LOC124904890, LOC124904917,
LOC124904963, LOC124904965, LOC124905068, LOC124905069, LOC124905092, LOC124905119, LOC124905134, LOC124905166, LOC124905170, LOC124905176, LOC124905258, LOC124905349, LOC124905716, LOC124906209, LOC124906339, LOC124906340, LOC124906343, LOC124906346, LOC124906347, LOC124906712, LOC124907725, LOC124907748, LOC124907760, LOC124907878, LOC124907880,
LOC124907890, LOC124907978, LOC124909376, LOC127814295, LOC153910, LOC154449, LOC158434, LOC283038, LOC283299, LOC284788, LOC284798, LOC286177, LOC317727, LOC339966, LOC347097, LOC375196, LOC388282, LOC389199, LOC389602, LOC390282, LOC390332, LOC390846, LOC392145, LOC392787, LOC400622,
LOC400627, LOC400748, LOC401703, LOC401957, LOC403312, LOC440180, LOC441179, LOC441239, LOC613206, LOC643014, LOC644909, LOC645266, LOC645405, LOC645967, LOC646012, LOC646112, LOC646548, LOC729732, LOC730098, LOC730338, LOC730668, LOC93429, LOH12CR2, LOLI1, LONP1,
LONP2, LONRF1, LONRF3, LOX, LOXHD1, LOXL1, LOXL1-AS1, LOXL2, LOXL2-AS1, LOXL3, LOXL4, LPAR1, LPAR2, LPAR3, LPAR5, LPAR6, LPCAT1, LPCAT2, LPCAT3, LPCAT4, LPGAT1, LPGAT1-AS1, LPGAT1P1, LPIN1, LPIN2,
LPIN3, LPL, LPO, LPP, LPP-AS2, LPXN, LRAT, LRATD1, LRATD2, LRBA, LRCH1, LRCH3, LRCH4, LRCOL1, LRFN1, LRFN2, LRFN3, LRFN4, LRFN5, LRG1, LRIF1, LRIG1, LRIG2, LRIG2-DT, LRIG3,
LRIG3-DT, LRMDA, LRP1, LRP1-AS, LRP10, LRP11, LRP11-AS1, LRP12, LRP1B, LRP2, LRP2BP, LRP3, LRP4, LRP4-AS1, LRP5, LRP5L, LRP6, LRP8, LRPAP1, LRPPRC, LRR1, LRRC1, LRRC14, LRRC14B, LRRC15,
LRRC17, LRRC19, LRRC2, LRRC2-AS1, LRRC20, LRRC23, LRRC24, LRRC25, LRRC26, LRRC27, LRRC28, LRRC3, LRRC3-DT, LRRC32, LRRC32-AS1, LRRC34, LRRC36, LRRC37A16P, LRRC37A17P, LRRC37A3, LRRC37A5P, LRRC37A6P, LRRC37B, LRRC38, LRRC3B,
LRRC4, LRRC40, LRRC41, LRRC42, LRRC43, LRRC45, LRRC47, LRRC49, LRRC4C, LRRC51, LRRC56, LRRC58, LRRC59, LRRC63, LRRC7, LRRC7-AS1, LRRC71, LRRC72, LRRC74A, LRRC74B, LRRC75A, LRRC75B, LRRC77P, LRRC78P, LRRC8A,
LRRC8B, LRRC8C, LRRC8C-DT, LRRC8D, LRRC8E, LRRC9, LRRCC1, LRRD1, LRRFIP1, LRRFIP2, LRRIQ3, LRRIQ4, LRRK1, LRRK2, LRRN1, LRRN2, LRRN4, LRRTM1, LRRTM2, LRRTM4, LRSAM1, LRTM1, LRTM2, LRWD1, LSAMP,
LSG1, LSM1, LSM10, LSM11, LSM12, LSM14A, LSM14B, LSM2, LSM3, LSM4, LSM5, LSM6, LSM7, LSM8, LSP1, LSR, LSS, LTA, LTA4H, LTAP1, LTB, LTB4R, LTB4R2, LTBP1, LTBP2,
LTBP3, LTBP4, LTBR, LTC4S, LTF, LTK, LTN1, LTO1, LTO1P1, LTV1, LUARIS, LUC7L, LUC7L2, LUC7L3, LUCAT1, LUM, LURAP1, LURAP1L, LURAP1L-AS1, LUZP1, LUZP2, LUZP4, LVRN, LXN, LY6D,
LY6E, LY6G5B, LY6G5C, LY6G6C, LY6G6D, LY6H, LY6K, LY6L, LY6S-AS1, LY75, LY75-CD302, LY9, LY96, LYAR, LYL1, LYLDT1, LYN, LYNX1, LYPD1, LYPD2, LYPD3, LYPD4, LYPD5, LYPD6, LYPD6B,
LYPLA1, LYPLA2, LYPLAL1, LYPLAL1-DT, LYRM1, LYRM2, LYRM4, LYRM9, LYSET, LYSMD2, LYSMD3, LYSMD4, LYST, LYST-AS1, LYZL4, LYZL6, LZIC, LZTFL1, LZTR1, LZTS1, LZTS2, LZTS3, M1AP, M6PR, MAB21L3,
MAB21L4, MACC1, MACF1, MACIR, MACO1, MACROD1, MACROD2, MACROH2A1, MACROH2A2, MAD1L1, MAD2L1, MAD2L1BP, MAD2L2, MADCAM1, MADD, MAEA, MAEL, MAF, MAF1, MAFA, MAFB, MAFF, MAFG, MAFG-AS1, MAFK,
MAG, MAGEB1, MAGEB2, MAGEB6, MAGED1, MAGEF1, MAGEH1, MAGI1, MAGI2, MAGI2-AS3, MAGI3, MAGIX, MAGOH, MAGOH-DT, MAGOHB, MAHAC, MAIP1, MAJIN, MAK, MAK16, MAL, MAL2, MALAT1, MALL, MALRD1,
MALSU1, MALT1, MAMDC2, MAMDC2-AS1, MAMDC4, MAML1, MAML2, MAML3, MAMLD1, MAMSTR, MAN1A1, MAN1A2, MAN1B1, MAN1B1-DT, MAN1C1, MAN2A1, MAN2A2, MAN2B1, MAN2B2, MAN2C1, MANBA, MANCR, MANEA, MANEA-DT, MANEAL,
MANF, MANSC1, MANSC4, MAOA, MAP1A, MAP1B, MAP1LC3A, MAP1LC3B, MAP1LC3B2, MAP1S, MAP2, MAP2K1, MAP2K2, MAP2K3, MAP2K4, MAP2K4P1, MAP2K5, MAP2K5-DT, MAP2K6, MAP2K7, MAP3K1, MAP3K10, MAP3K11, MAP3K12, MAP3K13,
MAP3K14, MAP3K15, MAP3K2, MAP3K2-DT, MAP3K20, MAP3K20-AS1, MAP3K3, MAP3K4, MAP3K4-AS1, MAP3K5, MAP3K6, MAP3K7, MAP3K7CL, MAP3K8, MAP3K9, MAP3K9-DT, MAP4, MAP4K1, MAP4K1-AS1, MAP4K2, MAP4K3, MAP4K3-DT, MAP4K4, MAP4K5, MAP6,
MAP6D1, MAP7, MAP7-AS1, MAP7D1, MAP7D2, MAP7D3, MAPDA, MAPK1, MAPK10, MAPK11, MAPK12, MAPK13, MAPK14, MAPK15, MAPK1IP1L, MAPK3, MAPK4, MAPK6, MAPK6-DT, MAPK7, MAPK8, MAPK8IP1, MAPK8IP2, MAPK8IP3, MAPK9,
MAPK9-DT, MAPKAP1, MAPKAPK2, MAPKAPK3, MAPKAPK5, MAPKAPK5-AS1, MAPKBP1, MAPRE2, MAPRE3, MAPT, MAPT-IT1, MARCHF1, MARCHF10, MARCHF10-AS1, MARCHF10-DT, MARCHF11, MARCHF2, MARCHF3, MARCHF4, MARCHF5, MARCHF6, MARCHF6-DT, MARCHF7, MARCHF8, MARCHF9,
MARCKS, MARCKSL1, MARCO, MARF1, MARK1, MARK2, MARK2P19, MARK2P4, MARK3, MARK4, MARS1, MARS2, MARVELD1, MARVELD2, MARVELD3, MASCRNA, MASP1, MASP2, MAST1, MAST2, MAST3, MAST4, MASTL, MAT1A, MAT2A,
MAT2B, MATCAP1, MATCAP2, MATK, MATN1, MATN1-AS1, MATN2, MATN3, MATN4, MATR3, MAU2, MAVS, MAX, MAZ, MB, MB21D2, MBD1, MBD2, MBD3, MBD3L1, MBD4, MBD5, MBD6, MBIP, MBL1P,
MBL2, MBL3P, MBLAC1, MBLAC2, MBNL1, MBNL2, MBNL3, MBOAT1, MBOAT2, MBOAT7, MBP, MBTD1, MBTPS1, MBTPS2, MC1R, MC2R, MC4R, MC5R, MCAM, MCAT, MCC, MCCC1, MCCC2, MCEE, MCEMP1,
MCF2, MCF2L, MCF2L2, MCF2L2P1, MCFD2, MCHR1, MCHR2-AS1, MCIDAS, MCL1, MCM10, MCM2, MCM3AP, MCM3AP-AS1, MCM4, MCM5, MCM6, MCM7, MCM8, MCM8-AS1, MCM9, MCMBP, MCMDC2, MCOLN1, MCOLN2, MCOLN3,
MCPH1, MCPH1-DT, MCRIP1, MCRIP2, MCRIP2P2, MCRS1, MCTP1, MCTP2, MCTS2, MCU, MCUB, MCUR1, MDC1, MDFI, MDFIC, MDGA1, MDGA2, MDH1, MDH1B, MDH2, MDK, MDM2, MDM4, MDP1, MDS2,
ME1, ME2, ME3, MEA1, MEAF6, MEAK7, MECOM, MECP2, MECR, MED1, MED10, MED11, MED12, MED12L, MED13, MED13L, MED14, MED15, MED15P3, MED15P5, MED16, MED17, MED18, MED19, MED20,
MED21, MED22, MED23, MED24, MED25, MED26, MED27, MED28, MED28-DT, MED29, MED30, MED31, MED4, MED8, MED9, MEDAG, MEF2A, MEF2C, MEF2C-AS1, MEF2C-AS2, MEF2D, MEFV, MEG3, MEGF10, MEGF11,
MEGF6, MEGF8, MEGF9, MEI1, MEIG1, MEIKIN, MEIOB, MEIOC, MEIS1, MEIS2, MEIS3, MELK, MELTF, MELTF-AS1, MEMO1, MEN1, MEPCE, MERTK, MESD, MESP1, MESP2, MEST, MET, METAP1, METAP1D,
METAP2, Metazoa_SRP, METRN, METRNL, METTL1, METTL13, METTL15, METTL16, METTL17, METTL18, METTL21A, METTL21C, METTL21EP, METTL22, METTL23, METTL25, METTL25B, METTL26, METTL27, METTL2A, METTL3, METTL4, METTL5, METTL6, METTL8,
METTL9, MEX3A, MEX3B, MEX3C, MEX3D, MFAP2, MFAP3, MFAP4, MFAP5, MFF, MFF-DT, MFGE8, MFHAS1, MFN1, MFN2, MFNG, MFRP, MFSD1, MFSD11, MFSD12, MFSD2A, MFSD2B, MFSD6, MFSD6L, MFSD8,
MGA, MGAT1, MGAT2, MGAT3, MGAT3-AS1, MGAT4A, MGAT4B, MGAT4D, MGAT4EP, MGAT5, MGAT5B, MGC16275, MGLL, MGME1, MGMT, MGP, MGRN1, MGST1, MGST2, MGST3, MHENCR, MIA2, MIA2-AS1, MIA3, MIAT,
MIATNB, MIB1, MIB2, MICA, MICAL1, MICAL2, MICAL3, MICALL1, MICALL2, MICB, MICOS10, MICOS10-DT, MICOS13, MICU1, MICU2, MICU3, MID1, MID1IP1, MIDEAS, MIDEAS-AS1, MIDN, MIEF1, MIEF2, MIEN1, MIER1,
MIER2, MIER3, MIF, MIF4GD, MIF4GD-DT, MIGA1, MIGA2, MIIP, MILIP, MIMS1, MIMS2, MIMT1, MINAR1, MINCR, MINDY1, MINDY2, MINDY2-DT, MINDY3, MINDY4, MINDY4B, MINK1, MINPP1, MIOS, MIOX, MIP,
MIPEPP3, MIPOL1, MIR1-1, MIR1-1HG, MIR100HG, MIR10B, MIR1180, MIR1193, MIR1206, MIR1207, MIR1208, MIR1224, MIR1225, MIR1226, MIR1227, MIR1228, MIR1231, MIR1237, MIR1238, MIR124-1HG, MIR124-3, MIR1244-3, MIR1249, MIR1250, MIR1255A,
MIR125A, MIR125B1, MIR126, MIR1265, MIR1267, MIR1268B, MIR1269B, MIR1273C, MIR1276, MIR1277, MIR1282, MIR1284, MIR1286, MIR1288, MIR1289-2, MIR129-1, MIR129-2, MIR1293, MIR1294, MIR1302-3, MIR1302-4, MIR1302-8, MIR130A, MIR130AHG, MIR132,
MIR1322, MIR133A1HG, MIR136, MIR137HG, MIR141, MIR142HG, MIR145, MIR1470, MIR148A, MIR149, MIR150, MIR152, MIR153-1, MIR1538, MIR154, MIR155HG, MIR1587, MIR17HG, MIR181C, MIR181D, MIR183, MIR185, MIR190B, MIR191, MIR1913,
MIR1915, MIR1915HG, MIR193A, MIR193B, MIR193BHG, MIR194-2HG, MIR1972-1, MIR1976, MIR199A1, MIR199A2, MIR200A, MIR200B, MIR200C, MIR200CHG, MIR202HG, MIR203A, MIR203B, MIR2052, MIR205HG, MIR210, MIR210HG, MIR211, MIR2113HG, MIR2116, MIR2117HG,
MIR212, MIR218-1, MIR219A1, MIR219A2HG, MIR219B, MIR2276, MIR22HG, MIR23A, MIR26A1, MIR27A, MIR298, MIR301B, MIR302CHG, MIR3065, MIR3074, MIR30A, MIR30B, MIR30D, MIR3115, MIR3120, MIR3122, MIR3124, MIR3127, MIR3131, MIR3135A,
MIR3138, MIR3140, MIR3141, MIR3142HG, MIR3143, MIR3145, MIR3150BHG, MIR3153, MIR3155A, MIR3161, MIR3165, MIR3166, MIR3170, MIR3176, MIR3177, MIR3178, MIR3180-5, MIR3181, MIR3182, MIR3183, MIR3187, MIR3188, MIR3189, MIR3190, MIR3195,
MIR3196, MIR3197, MIR3199-1, MIR3199-2, MIR31HG, MIR32, MIR3202-1, MIR320A, MIR320B1, MIR320C1, MIR324, MIR328, MIR337, MIR338, MIR339, MIR33B, MIR34AHG, MIR34B, MIR34C, MIR3591, MIR361, MIR3611, MIR3613, MIR3616, MIR3619,
MIR3621, MIR3646, MIR3649, MIR3659, MIR3659HG, MIR365A, MIR365BHG, MIR3661, MIR3663, MIR3665, MIR3667HG, MIR3678, MIR3681HG, MIR3684, MIR370, MIR375, MIR378A, MIR378C, MIR378D2HG, MIR378E, MIR378G, MIR378H, MIR3907, MIR3909, MIR3910-2,
MIR3912, MIR3913-1, MIR3921, MIR3922, MIR3926-2, MIR3928, MIR3929, MIR3935, MIR3936, MIR3936HG, MIR3939, MIR3944, MIR3945HG, MIR3972, MIR3973, MIR3977, MIR3978, MIR425, MIR4251, MIR4252, MIR4256, MIR4259, MIR4261, MIR4265, MIR4270,
MIR4276, MIR4281, MIR4284, MIR4285, MIR4289, MIR429, MIR4291, MIR4294, MIR4295, MIR4296, MIR4297, MIR4300HG, MIR4305, MIR4306, MIR4309, MIR4310, MIR4311, MIR4312, MIR4314, MIR4316, MIR4318, MIR432, MIR4320, MIR4324, MIR4326,
MIR433, MIR4420, MIR4421, MIR4425, MIR4427, MIR4432HG, MIR4434, MIR4438, MIR4439, MIR4441, MIR4449, MIR4453HG, MIR4457, MIR4458HG, MIR4462, MIR4463, MIR4470, MIR4477A, MIR4477B, MIR4479, MIR4482, MIR4483, MIR4486, MIR4487, MIR4490,
MIR4491, MIR4492, MIR4495, MIR4497, MIR4498, MIR4499, MIR4500HG, MIR4501, MIR4503, MIR4505, MIR4506, MIR4507, MIR4511, MIR4512, MIR4513, MIR4514, MIR4515, MIR4518, MIR4519, MIR4520-2, MIR4521, MIR4522, MIR4524B, MIR4525, MIR4529,
MIR4530, MIR4531, MIR4535, MIR4536-1, MIR4536-2, MIR4537, MIR4538, MIR4539, MIR454, MIR4540, MIR455, MIR4632, MIR4633, MIR4634, MIR4635, MIR4638, MIR4641, MIR4648, MIR4655, MIR4656, MIR4659B, MIR4660, MIR4663, MIR4664, MIR4665,
MIR4669, MIR4672, MIR4674, MIR4676, MIR4681, MIR4686, MIR4688, MIR4690, MIR4692, MIR4695, MIR4696, MIR4701, MIR4710, MIR4713, MIR4715, MIR4716, MIR4717, MIR4718, MIR4727, MIR4733, MIR4733HG, MIR4734, MIR4736, MIR4739, MIR4740,
MIR4746, MIR4747, MIR4754, MIR4757, MIR4767, MIR4773-1, MIR4774, MIR4776-2, MIR4779, MIR4780, MIR4782, MIR4783, MIR4787, MIR4790, MIR4795, MIR4797, MIR4798, MIR4799, MIR483, MIR486-1, MIR487A, MIR496, MIR499A, MIR499B, MIR5002,
MIR5003, MIR5008, MIR503, MIR5087, MIR5088, MIR5091, MIR5093, MIR5094, MIR5100, MIR5188, MIR5191, MIR5192, MIR519E, MIR523, MIR539, MIR544B, MIR548AJ1, MIR548AL, MIR548AQ, MIR548AT, MIR548AU, MIR548AW, MIR548C, MIR548E, MIR548H1,
MIR548J, MIR548K, MIR548O2, MIR548P, MIR548Q, MIR548S, MIR549A, MIR551A, MIR553, MIR554, MIR557, MIR5587, MIR5588, MIR5589, MIR5590, MIR567, MIR5681B, MIR5684, MIR5688, MIR5689HG, MIR5691, MIR5692A2, MIR5695, MIR5696, MIR5699,
MIR5700, MIR5702, MIR5704, MIR5707, MIR5708, MIR574, MIR575, MIR5787, MIR582, MIR584, MIR587, MIR589, MIR590, MIR593, MIR596, MIR597, MIR600HG, MIR602, MIR6068, MIR6072, MIR6074, MIR6075, MIR6076, MIR6078, MIR6080,
MIR6081, MIR6085, MIR6088, MIR6089, MIR6090, MIR610, MIR6124, MIR6126, MIR613, MIR6133, MIR615, MIR616, MIR6165, MIR621, MIR623, MIR625, MIR635, MIR638, MIR641, MIR647, MIR649, MIR6508, MIR6512, MIR6515, MIR656,
MIR657, MIR659, MIR661, MIR662, MIR665, MIR6715A, MIR6719, MIR6720, MIR6722, MIR6726, MIR6729, MIR6730, MIR6735, MIR6737, MIR6746, MIR6749, MIR6750, MIR6753, MIR6757, MIR6761, MIR6762, MIR6766, MIR6769A, MIR6769B, MIR6775,
MIR6776, MIR6777, MIR6781, MIR6783, MIR6784, MIR6786, MIR6790, MIR6792, MIR6795, MIR6796, MIR6797, MIR6799, MIR6801, MIR6802, MIR6803, MIR6804, MIR6806, MIR6807, MIR6815, MIR6819, MIR6821, MIR6823, MIR6828, MIR6829, MIR6839,
MIR6846, MIR6851, MIR6853, MIR6855, MIR6856, MIR6860, MIR6864, MIR6865, MIR6876, MIR6882, MIR6885, MIR6892, MIR6893, MIR7-3, MIR7-3HG, MIR7152, MIR7153, MIR7155, MIR7161, MIR760, MIR762HG, MIR769, MIR770, MIR7845, MIR7848,
MIR7851, MIR7854, MIR7974, MIR7977, MIR8059, MIR8061, MIR8062, MIR8066, MIR8067, MIR8073, MIR8077, MIR8078, MIR8083, MIR8087, MIR8089, MIR874, MIR887, MIR889, MIR9-1HG, MIR9-3HG, MIR933, MIR941-1, MIR941-2, MIR941-3, MIR941-4,
MIR941-5, MIR942, MIR96, MIR98, MIR99AHG, MIRLET7A2, MIRLET7E, MIRLET7G, MIRLET7I, MIRLET7IHG, MIS12, MIS18A, MIS18BP1, MISFA, MISO1, MISP, MISP3, MITD1, MITF, MIX23, MIXL1, MKI67, MKKS, MKLN1, MKLN1-AS,
MKNK1, MKNK2, MKRN1, MKRN2, MKRN2OS, MKS1, MKX, MLANA, MLC1, MLEC, MLECP1, MLF1, MLF1-DT, MLF2, MLH1, MLKL, MLLT1, MLLT10, MLLT3, MLLT6, MLN, MLNR, MLPH, MLST8, MLX,
MLXIP, MLXIPL, MLYCD, MMAB, MMACHC, MMD, MMD2, MME, MMEL1, MMGT1, MMP1, MMP10, MMP11, MMP14, MMP15, MMP16, MMP17, MMP19, MMP2, MMP20, MMP23B, MMP24OS, MMP25, MMP27, MMP28

Factor: TP63 (tumor protein p63)
